Organism: Homo sapiens
Source: Human Phenotype Ontology gene annotations

Genes with this phenotype in their diseases (137):
- CDH23 (cadherin related 23): TSH-secreting pituitary adenoma (ORPHA:91347, frequent)
- GABRA3 (gamma-aminobutyric acid type A receptor subunit alpha3): Thyrotoxic periodic paralysis (ORPHA:79102, very frequent)
- FOXP1 (forkhead box P1): MALT lymphoma (ORPHA:52417, very frequent)
- BCL10 (BCL10 immune signaling adaptor): MALT lymphoma (ORPHA:52417, very frequent)
- HPGD (15-hydroxyprostaglandin dehydrogenase): Isolated nail clubbing (ORPHA:217059); Pachydermoperiostosis (ORPHA:2796, very frequent); hypertrophic osteoarthropathy, primary, autosomal recessive, 1 (OMIM:259100)
- FUCA1 (alpha-L-fucosidase 1): Fucosidosis (ORPHA:349, very frequent)
- GPR101 (G protein-coupled receptor 101): Acromegaly (ORPHA:963, very frequent); Chromosome Xq26.3 Duplication Syndrome (OMIM:300942, 3/13)
- CACNA1A (calcium voltage-gated channel subunit alpha1 A): Alternating hemiplegia of childhood (ORPHA:2131, occasional)
- TRPV3 (transient receptor potential cation channel subfamily V member 3): Olmsted syndrome 1 (OMIM:614594, occasional)
- WRAP53 (WD repeat containing antisense to TP53): Dyskeratosis congenita (ORPHA:1775, frequent)
- ELP1 (elongator acetyltransferase complex subunit 1): Familial dysautonomia (ORPHA:1764, very frequent)
- DDC (dopa decarboxylase): Aromatic L-amino acid decarboxylase deficiency (ORPHA:35708, frequent); aromatic L-amino acid decarboxylase deficiency (OMIM:608643)
- CLCF1 (cardiotrophin like cytokine factor 1): Crisponi syndrome (ORPHA:1545, very frequent)
- PRNP (prion protein (Kanno blood group)): fatal familial insomnia (OMIM:600072); Fatal familial insomnia (ORPHA:466, frequent)
- MPL (MPL proto-oncogene, thrombopoietin receptor): Familial thrombocytosis (ORPHA:71493, frequent)
- GNA14 (G protein subunit alpha 14): Tufted angioma (ORPHA:1063, frequent); Kaposiform hemangioendothelioma (ORPHA:2122, occasional)
- SUCLA2 (succinate-CoA ligase ADP-forming subunit beta): mitochondrial DNA depletion syndrome, encephalomyopathic form with methylmalonic aciduria (OMIM:612073, 4/12)
- SLC39A14 (solute carrier family 39 member 14): hypermanganesemia with dystonia 2 (OMIM:617013, 1/9)
- DST (dystonin): hereditary sensory and autonomic neuropathy type 6 (OMIM:614653, 1/3)
- NPM1 (nucleophosmin 1): Dyskeratosis congenita (ORPHA:1775, frequent)
- ATP1A2 (ATPase Na+/K+ transporting subunit alpha 2): Alternating hemiplegia of childhood (ORPHA:2131, occasional)
- TMEM127 (transmembrane protein 127): pheochromocytoma (OMIM:171300)
- CTSB (cathepsin B): Keratolytic winter erythema (ORPHA:50943, occasional)
- TP53 (tumor protein p53): Adrenocortical carcinoma (ORPHA:1501, frequent)
- TINF2 (TERF1 interacting nuclear factor 2): Dyskeratosis congenita (ORPHA:1775, frequent)
- HRAS (HRas proto-oncogene, GTPase): Phakomatosis pigmentokeratotica (ORPHA:2874, very rare)
- P4HA2 (prolyl 4-hydroxylase subunit alpha 2): Giant cell arteritis (ORPHA:397, occasional)
- SLC1A3 (solute carrier family 1 member 3): Alternating hemiplegia of childhood (ORPHA:2131, occasional)
- IGHMBP2 (immunoglobulin mu DNA binding protein 2): autosomal recessive distal spinal muscular atrophy 1 (OMIM:604320)
- CTSH (cathepsin H): Narcolepsy type 1 (ORPHA:2073, frequent)
- SCN11A (sodium voltage-gated channel alpha subunit 11): hereditary sensory and autonomic neuropathy type 7 (OMIM:615548)
- DKC1 (dyskerin pseudouridine synthase 1): dyskeratosis congenita, X-linked (OMIM:305000); Dyskeratosis congenita (ORPHA:1775, frequent)
- BIRC3 (baculoviral IAP repeat containing 3): MALT lymphoma (ORPHA:52417, very frequent)
- SLC18A2 (solute carrier family 18 member A2): Brain dopamine-serotonin vesicular transport disease (ORPHA:352649, very frequent); brain dopamine-serotonin vesicular transport disease (OMIM:618049, 1/1)
- ATP1A3 (ATPase Na+/K+ transporting subunit alpha 3): Alternating hemiplegia of childhood (ORPHA:2131, occasional)
- KRT6A (keratin 6A): pachyonychia congenita 3 (OMIM:615726)
- IRF4 (interferon regulatory factor 4): immunodeficiency 131 (OMIM:621097, 1/1)
- SLC16A2 (solute carrier family 16 member 2): Allan-Herndon-Dudley syndrome (ORPHA:59, frequent)
- SCN9A (sodium voltage-gated channel alpha subunit 9): primary erythermalgia (OMIM:133020); Hereditary sensory and autonomic neuropathy type 2 (ORPHA:970, very frequent)
- MOG (myelin oligodendrocyte glycoprotein): Narcolepsy type 1 (ORPHA:2073, frequent)
- CRLF1 (cytokine receptor like factor 1): Cold-induced sweating syndrome 1 (OMIM:272430); Crisponi syndrome (ORPHA:1545, very frequent)
- USB1 (U6 snRNA biogenesis phosphodiesterase 1): Dyskeratosis congenita (ORPHA:1775, frequent)
- RHOBTB2 (Rho related BTB domain containing 2): Alternating hemiplegia of childhood (ORPHA:2131, occasional)
- PRKAR1A (protein kinase cAMP-dependent type I regulatory subunit alpha): Adrenocortical carcinoma (ORPHA:1501, frequent)
- TNFSF4 (TNF superfamily member 4): Narcolepsy type 1 (ORPHA:2073, frequent)
- YY1 (YY1 transcription factor): Insulinoma (ORPHA:97279, very frequent)
- SUCLG1 (succinate-CoA ligase GDP/ADP-forming subunit alpha): mitochondrial DNA depletion syndrome 9 (OMIM:245400, 1/1); Fatal infantile lactic acidosis with methylmalonic aciduria (ORPHA:17, occasional)
- TYMS (thymidylate synthetase): Dyskeratosis congenita (ORPHA:1775, frequent)
- GLA (galactosidase alpha): Fabry disease (ORPHA:324, very rare)
- FBXO11 (F-box protein 11): intellectual developmental disorder with dysmorphic facies and behavioral abnormalities (OMIM:618089, 1/20)
- PARN (poly(A)-specific ribonuclease): Dyskeratosis congenita (ORPHA:1775, frequent)
- SERPINB7 (serpin family B member 7): Palmoplantar keratoderma, Nagashima type (ORPHA:140966, very frequent)
- FGFR2 (fibroblast growth factor receptor 2): Apert syndrome (ORPHA:87, frequent); Apert syndrome (OMIM:101200, 23/35)
- HNRNPK (heterogeneous nuclear ribonucleoprotein K): Neurodevelopmental disorder-craniofacial dysmorphism-cardiac defect-skeletal anomalies syndrome due to a point mutation (ORPHA:453504, occasional); Neurodevelopmental disorder-craniofacial dysmorphism-cardiac defect-skeletal anomalies syndrome due to 9q21.3 microdeletion (ORPHA:352665, occasional)
- PLAA (phospholipase A2 activating protein): PLAA-associated neurodevelopmental disorder (ORPHA:521426, occasional)
- KCNJ18 (potassium inwardly rectifying channel subfamily J member 18): Thyrotoxic periodic paralysis (ORPHA:79102, very frequent)
- TERC (telomerase RNA component): Dyskeratosis congenita (ORPHA:1775, frequent)
- RET (ret proto-oncogene): pheochromocytoma (OMIM:171300)
- MAP2K1 (mitogen-activated protein kinase kinase 1): cardiofaciocutaneous syndrome 1 (OMIM:115150, 9/11); cardiofaciocutaneous syndrome 3 (OMIM:615279, 3/3)
- AIP (AHR interacting HSP90 co-chaperone): Acromegaly (ORPHA:963, very frequent); Pituitary gigantism (ORPHA:99725, very frequent)
- HLA-DQB1 (major histocompatibility complex, class II, DQ beta 1): Narcolepsy type 1 (ORPHA:2073, frequent)
- KIF1A (kinesin family member 1A): Hereditary sensory and autonomic neuropathy type 2 (ORPHA:970, very frequent)
- COL17A1 (collagen type XVII alpha 1 chain): Late-onset junctional epidermolysis bullosa (ORPHA:79406, occasional)
- SPRED2 (sprouty related EVH1 domain containing 2): Noonan syndrome 14 (OMIM:619745, 1/4)
- NHP2 (NHP2 ribonucleoprotein): Dyskeratosis congenita (ORPHA:1775, frequent)
- KLC2 (kinesin light chain 2): Spastic paraplegia-optic atrophy-neuropathy syndrome (ORPHA:320406, frequent); spastic paraplegia, optic atropy, and neuropathy (OMIM:609541, 16/22)
- JUP (junction plakoglobin): Naxos disease (ORPHA:34217, frequent)
- DSG1 (desmoglein 1): palmoplantar keratoderma i, striate, focal, or diffuse (OMIM:148700, 4/4)
- BRAF (B-Raf proto-oncogene, serine/threonine kinase): cardiofaciocutaneous syndrome 1 (OMIM:115150, 9/11); Noonan syndrome 7 (OMIM:613706, 1/5)
- IGH (immunoglobulin heavy locus): MALT lymphoma (ORPHA:52417, very frequent)
- KCNA1 (potassium voltage-gated channel subfamily A member 1): Episodic ataxia type 1 (ORPHA:37612, frequent)
- CNBP (CCHC-type zinc finger nucleic acid binding protein): Proximal myotonic myopathy (ORPHA:606, occasional)
- KRT14 (keratin 14): Localized epidermolysis bullosa simplex (ORPHA:79400, occasional)
- SDHC (succinate dehydrogenase complex subunit C): pheochromocytoma/paraganglioma syndrome 3 (OMIM:605373)
- HLA-B (major histocompatibility complex, class I, B): Giant cell arteritis (ORPHA:397, occasional)
- RETREG1 (reticulophagy regulator 1): Hereditary sensory and autonomic neuropathy type 2 (ORPHA:970, very frequent)
- TAT (tyrosine aminotransferase): Tyrosinemia type 2 (ORPHA:28378, frequent)
- SLC12A3 (solute carrier family 12 member 3): Gitelman syndrome (ORPHA:358, very rare)
- FLRT1 (fibronectin leucine rich transmembrane protein 1): Spastic paraplegia-optic atrophy-neuropathy syndrome (ORPHA:320406, frequent)
- SCN2A (sodium voltage-gated channel alpha subunit 2): Alternating hemiplegia of childhood (ORPHA:2131, occasional)
- SLC2A1 (solute carrier family 2 member 1): Alternating hemiplegia of childhood (ORPHA:2131, occasional)
- CACNA1S (calcium voltage-gated channel subunit alpha1 S): Thyrotoxic periodic paralysis (ORPHA:79102, very frequent)
- KRT16 (keratin 16): Epidermolytic palmoplantar keratoderma (ORPHA:2199, occasional)
- HEXB (hexosaminidase subunit beta): Sandhoff disease (OMIM:268800)
- RTEL1 (regulator of telomere elongation helicase 1): Dyskeratosis congenita (ORPHA:1775, frequent)
- TERT (telomerase reverse transcriptase): Adrenocortical carcinoma (ORPHA:1501, frequent); Dyskeratosis congenita (ORPHA:1775, frequent)
- BOLA3 (bolA family member 3): multiple mitochondrial dysfunctions syndrome 2 (OMIM:614299, 1/1)
- IGF2 (insulin like growth factor 2): Silver-Russell syndrome due to an imprinting defect of 11p15 (ORPHA:231140, very rare)
- KIF1B (kinesin family member 1B): pheochromocytoma (OMIM:171300)
- MT-TL2 (mitochondrially encoded tRNA leucine 2 (CUN)): Alternating hemiplegia of childhood (ORPHA:2131, occasional)
- PHOX2B (paired like homeobox 2B): Hirschsprung disease-ganglioneuroblastoma syndrome (ORPHA:2151, very frequent); central hypoventilation syndrome, congenital, 1, with or without Hirschsprung disease (OMIM:209880)
- P2RY11 (purinergic receptor P2Y11): Narcolepsy type 1 (ORPHA:2073, frequent)
- JAK2 (Janus kinase 2): Familial thrombocytosis (ORPHA:71493, frequent)
- LIFR (LIF receptor subunit alpha): Stüve-Wiedemann syndrome 1 (OMIM:601559, 5/5); Stüve-Wiedemann syndrome (ORPHA:3206, very frequent)
- HCRT (hypocretin neuropeptide precursor): Narcolepsy type 1 (ORPHA:2073, frequent)
- AQP5 (aquaporin 5): Diffuse palmoplantar keratoderma, Bothnian type (ORPHA:2337, very frequent)
- COL6A1 (collagen type VI alpha 1 chain): Ullrich congenital muscular dystrophy 1A (OMIM:254090)
- VHL (von Hippel-Lindau tumor suppressor): pheochromocytoma (OMIM:171300); Von Hippel-Lindau disease (ORPHA:892, occasional)
- ZNRF3 (zinc and ring finger 3): Adrenocortical carcinoma (ORPHA:1501, frequent)
- KRT5 (keratin 5): Localized epidermolysis bullosa simplex (ORPHA:79400, occasional)
- KRT1 (keratin 1): Epidermolytic palmoplantar keratoderma (ORPHA:2199, occasional)
- NTRK1 (neurotrophic receptor tyrosine kinase 1): Hereditary sensory and autonomic neuropathy type 4 (ORPHA:642, very rare)
- MAX (MYC associated transcriptional regulator X): pheochromocytoma (OMIM:171300)
- CDKN2A (cyclin dependent kinase inhibitor 2A): Adrenocortical carcinoma (ORPHA:1501, frequent)
- ZNF365 (zinc finger protein 365): Narcolepsy type 1 (ORPHA:2073, frequent)
- MAP2K2 (mitogen-activated protein kinase kinase 2): cardiofaciocutaneous syndrome 1 (OMIM:115150, 9/11); cardiofaciocutaneous syndrome 4 (OMIM:615280, 1/1)
- CTC1 (CST telomere replication complex component 1): Dyskeratosis congenita (ORPHA:1775, frequent)
- CCND1 (cyclin D1): Von Hippel-Lindau disease (ORPHA:892, occasional)
- SLURP1 (secreted LY6/PLAUR domain containing 1): Mal de Meleda (ORPHA:87503, frequent); mal de Meleda (OMIM:248300)
- NOP10 (NOP10 ribonucleoprotein): Dyskeratosis congenita (ORPHA:1775, frequent)
- SDHB (succinate dehydrogenase complex iron sulfur subunit B): pheochromocytoma/paraganglioma syndrome 4 (OMIM:115310)
- GRB10 (growth factor receptor bound protein 10): Silver-Russell syndrome due to maternal uniparental disomy of chromosome 7 (ORPHA:96182, occasional)
- HLA-DRB1 (major histocompatibility complex, class II, DR beta 1): Giant cell arteritis (ORPHA:397, occasional); Narcolepsy type 1 (ORPHA:2073, frequent)
- SPR (sepiapterin reductase): Dopa-responsive dystonia due to sepiapterin reductase deficiency (ORPHA:70594, frequent)
- WNK1 (WNK lysine deficient protein kinase 1): Hereditary sensory and autonomic neuropathy type 2 (ORPHA:970, very frequent)
- MALT1 (MALT1 paracaspase): MALT lymphoma (ORPHA:52417, very frequent)
- HINT1 (histidine triad nucleotide binding protein 1): Autosomal recessive axonal neuropathy with neuromyotonia (ORPHA:324442, very rare); Gamstorp-Wohlfart syndrome (OMIM:137200)
- CLCN6 (Cl-/H+ antiporter 6): neuronal ceroid lipofuscinosis 15 (OMIM:619173, 2/3)
- PTPN22 (protein tyrosine phosphatase non-receptor type 22): Giant cell arteritis (ORPHA:397, occasional)
- H19 (H19 imprinted maternally expressed transcript): Silver-Russell syndrome due to an imprinting defect of 11p15 (ORPHA:231140, very rare)
- THPO (thrombopoietin): Familial thrombocytosis (ORPHA:71493, frequent)
- SDHD (succinate dehydrogenase complex subunit D): pheochromocytoma/paraganglioma syndrome 1 (OMIM:168000)
- CLCNKB (chloride voltage-gated channel Kb): Gitelman syndrome (ORPHA:358, very rare)
- HMBS (hydroxymethylbilane synthase): Acute intermittent porphyria (ORPHA:79276, very rare)
- ACD (ACD shelterin complex subunit and telomerase recruitment factor): Dyskeratosis congenita (ORPHA:1775, frequent)
- NLRP3 (NLR family pyrin domain containing 3): Familial cold urticaria (ORPHA:47045, very frequent)
- TRANK1 (tetratricopeptide repeat and ankyrin repeat containing 1): Kleine-Levin syndrome (ORPHA:33543, frequent)
- CUL4B (cullin 4B): X-linked intellectual disability, Cabezas type (ORPHA:85293, occasional)
- KRAS (KRas proto-oncogene, GTPase): cardiofaciocutaneous syndrome 1 (OMIM:115150, 9/11)
- HNF4A (hepatocyte nuclear factor 4 alpha): Congenital hyperinsulinism due to HNF4A deficiency (ORPHA:263455, very frequent)
- CTNNB1 (catenin beta 1): Adrenocortical carcinoma (ORPHA:1501, frequent)
- KRT9 (keratin 9): Epidermolytic palmoplantar keratoderma (ORPHA:2199, occasional)
- MEN1 (menin 1): Insulinoma (ORPHA:97279, very frequent); Pituitary gigantism (ORPHA:99725, very frequent)
- SHQ1 (SHQ1, H/ACA ribonucleoprotein assembly factor): neurodevelopmental disorder with dystonia and seizures (OMIM:619922, 2/2)
- NGLY1 (N-glycanase 1): congenital disorder of deglycosylation 1 (OMIM:615273, 1/2)
- WNT10A (Wnt family member 10A): odonto-onycho-dermal dysplasia (OMIM:257980, 2/10)
- SLCO2A1 (solute carrier organic anion transporter family member 2A1): hypertrophic osteoarthropathy, primary, autosomal recessive, 2 (OMIM:614441, 1/7); Pachydermoperiostosis (ORPHA:2796, very frequent); hypertrophic osteoarthropathy, primary, autosomal dominant (OMIM:167100, 1/2)

Genes in whose patients this phenotype was looked for and not seen (3):
- LPAR6 (lysophosphatidic acid receptor 6): hypotrichosis 8 (OMIM:278150, 0/14)
- NECTIN1 (nectin cell adhesion molecule 1): cleft lip/palate-ectodermal dysplasia syndrome (OMIM:225060, 0/1)
- CDH3 (cadherin 3): EEM syndrome (OMIM:225280, 0/5)

Further genes annotated to more specific terms (25):
- ABCC8 (ATP binding cassette subfamily C member 8)
- ADAMTS15 (ADAM metallopeptidase with thrombospondin type 1 motif 15)
- ALDOB (aldolase, fructose-bisphosphate B)
- CCDC91 (coiled-coil domain containing 91)
- CDSN (corneodesmosin)
- CFTR (CF transmembrane conductance regulator)
- DLST (dihydrolipoamide S-succinyltransferase)
- DNMT3A (DNA methyltransferase 3 alpha)
- EPAS1 (endothelial PAS domain protein 1)
- FH (fumarate hydratase)
- HNF1A (HNF1 homeobox A)
- KCNJ11 (potassium inwardly rectifying channel subfamily J member 11)
- KRT17 (keratin 17)
- KRT6B (keratin 6B)
- LAMB3 (laminin subunit beta 3)
- MBTPS2 (membrane bound transcription factor peptidase, site 2)
- MDH2 (malate dehydrogenase 2)
- NF1 (neurofibromin 1)
- NOTCH3 (notch receptor 3)
- PERP (p53 apoptosis effector related to PMP22)
- RSPO1 (R-spondin 1)
- SDHA (succinate dehydrogenase complex flavoprotein subunit A)
- SDHAF2 (succinate dehydrogenase complex assembly factor 2)
- SLC25A11 (solute carrier family 25 member 11)
- UCP2 (uncoupling protein 2)

Phenotype: Hyperhidrosis
Abnormal excessive perspiration (sweating) despite the lack of appropriate stimuli like hot and humid weather.
Identifier: HP:0000975
Synonyms: Diaphoresis; Excessive sweating; Increased sweating; Profuse sweating; Sweating; Sweating profusely
Parent terms: is a Hypohidrosis or hyperhidrosis
Child terms with annotated genes: Episodic hyperhidrosis (27); Palmar hyperhidrosis (19)
